CTD Gene-Chemical Interactions
Organism: Homo sapiens
Source: Harmonizome
Chemical-gene interactions curated from literature

PRKCD, STS (bistratene A)
ALOX5, HRH1 (efletirizine)
LCP1 (KT 5926)
NR1I2 (mecarbam; An organic thiophosphate that is O,O-diethyl hydrogen phosphorodithioate in which the hydrogen attached to a sulfur is replaced by a 2-[(ethoxycarbonyl)(methyl)amino]-2-oxoethyl group. (Chemical Entities of Biological Interest Ontology, CHEBI_38718))
CASP3, CASP7, PARP1 (brassinin; A dithiocarbamic ester that has formula C11H12N2S2. (Chemical Entities of Biological Interest Ontology, CHEBI_38119))
ABCC1 (robinin; A flavonoid that has formula C33H40O19. (Chemical Entities of Biological Interest Ontology, CHEBI_8878))
FOS (LY 344864)
CYP2D6 (ozagrel)
ANPEP, MME (Enkephalins)
OPRM1 (chlornaltrexamine)
ITGB2, NOX1 (crenatoside)
CHEK1 (PD 407824)
GABBR2, GABRA1, GABRG2 (methylone)
AR (dichlone)
NR1H4 (fexaramine; A biphenyl that has formula C32H36N2O3. (Chemical Entities of Biological Interest Ontology, CHEBI_80003))
EDN1, IL4, NOS2, SFTPD (Sucralfate)
AKR1C1 (3,7-dihydroxyflavone)
HTR2C (MK 212)
ICAM1, NOS3, SUMO1, VCAM1 (Org 31710)
IFNG, IL6 (Perfadex)
AR, CYP2B6, ESR1, ESR2, NR1I2 (pendimethalin; A member of the class of substituted anilines that is N-(pentan-3-yl)aniline bearing two additional nitro substituents at positions 2 and 6 as well as two methyl substituents at positions 3 and 4. A herbicide used to control most annual grasses and many annual broad-leaved weeds. (Chemical Entities of Biological Interest Ontology, CHEBI_83569))
AKT1, IL1B, IL6, MAPK1, MAPK3, TNF (phlorofucofuroeckol A)
BBC3, CASP3, CASP7, CDKN1A, MDM2, TP53 (TDP 521252)
MPO (4-toluidine)
ACTA2, PCNA (WeiJia)
CYP2D6, CYP3A4, CYP3A5 (3-methoxymorphinan)
PTAFR (Ro 24-4736)
PPARA, PTGS2 (N-oleoylethanolamine)
ALB, CFTR, XIAP (gusperimus)
CYP3A4 (pleconaril)
